# 5'-tyrosyl-DNA phosphodiesterase activity

Organism: Danio rerio
Source: Gene Ontology annotations
Aspect: molecular function
Evidence codes: IBA biological aspect of ancestor; ISS sequence or structural similarity

Catalysis of the hydrolysis of 5'-phosphotyrosyl groups formed as covalent intermediates (in DNA backbone breakage) between DNA topoisomerase II and DNA.

Genes annotated directly (2):
- tdp2b (tyrosyl-DNA phosphodiesterase 2b): enables, ISS; IBA
- tdp2a (tyrosyl-DNA phosphodiesterase 2a): enables, IBA

Identifier: GO:0070260
Parent terms: is a tyrosyl-DNA phosphodiesterase activity
